PMC5775420-41598 2018 19451 MOESM7 ESM.xlsx-Glioma Comparison Set UP DOWN-GeneName
Homo sapiens, Enrichr library Rummagene signatures

Study: PMC5775420
Set type: gene sets mined from supplementary tables of open-access papers
Resource: https://rummagene.com/

Labelled up (119):
PAK1, TMEM100, MRAS, PTPRN2, CAMKK2, CD80, CRISPLD2, RHOA, JUN, LRP1, STAT3, S100B, TAGLN2, EPHB2, CX3CL1, CTLA4, PDGFRB, DLL3, DOCK1, SOX6, ERBB4, EGFR, MMP3, HRK, MMP15,
PTEN, PLK2, MAPK9, TOP2A, CDK2, TGFBR1, ERBB3, DNMT1, FGFR2, RELA, BAX, IGFBP2, EZH1, FYN, VEGFA, CD28, HIF1A, CDKN2C, NKX2-2, EGR1, SP1, ABL1, ECT2, TGFB1, TNC,
FOXM1, DAPK1, CD44, EPHA8, PDGFRA, ABCC8, TNFRSF12A, AURKA, RYR2, S100A3, CCL2, TOP1, FGFR1, AQP4, ZEB1, SOX2, BTK, GFAP, SPP1, CASP3, RPS6KA2, FOXP1, MMP16, CALCRL, NRG1,
FRK, RRAS, WIF1, MELK, NLK, IL4, TIMP2, ARAF, BRSK1, ERBB2, MET, MMP9, CXCL10, KIF11, SPRY2, ICAM1, TRIO, BMP1, PDK1, AKT2, PLK1, MEF2C, WWTR1, TIMP1, BMP7,
SPARC, IL7, BMP2, GPNMB, OPALIN, CSF1R, FOS, CD40, BRCA1, MMP2, MMP8, VIM, DKK3, MBP, AXL, KDR, POSTN, TAGLN3, CTNNB1
